# Dv7 neuroblast

Organism: Drosophila melanogaster
Source: FlyBase phenotype annotations (phenotypic class, or the anatomical structure affected)

Neuroblast 7 of the ventral deutocerebrum.

Genes whose perturbation gives this phenotype (1):
- vnd (ventral nervous system defective): vnd<6> (embryonic stage 11) PMID:17038517

Identifier: FBbt:00005966
Parent terms: is a ventral deutocerebral neuroblast
